# retinitis pigmentosa 76

Organism: Xenopus laevis
Source: Alliance of Genome Resources disease annotations
Evidence codes: IEA electronic annotation

A retinitis pigmentosa that has material basis in homozygous or compound heterozygous mutation in the POMGNT1 gene on chromosome 1p34.

Associated genes (2):
- pomgnt1.L (protein O-linked mannose N-acetylglucosaminyltransferase 1 (beta 1,2-) L homeolog): implicated via orthology, IEA based on POMGNT1 (Hsa)
- pomgnt1.S (protein O-linked mannose N-acetylglucosaminyltransferase 1 (beta 1,2-) S homeolog): implicated via orthology, IEA based on POMGNT1 (Hsa)

Identifier: DOID:0061103
Synonyms: RP76
Parent terms: is a autosomal recessive disease; is a retinitis pigmentosa
